Organism: Homo sapiens
Source: ChEA3, Enrichr query co-occurrence library
Content: the 300 genes that most often appear with the factor in gene lists submitted for enrichment analysis

Co-occurring genes (296):
NCOA3 EGR1 AURKB CXCL10 FGFR1 PMAIP1 FOS PLAG1 CPA4 GRK3 EN2 NPTX1 DLEC1 VCAN CDKN1A TXNIP LDLR VAV3 ONECUT2 PTP4A3 MEF2C HOOK2 LIPG PCDHB16 CHD6
BHLHE40 IGF1R FADS1 TGFBR3 LGALSL ABCG2 VSIG2 CD36 FOSB PLPPR3 HDAC9 MSX1 FZD9 CCND2 CPM TRAF3 ADM TUBB2A GJB2 SLC7A11 PXDN POPDC1 MTUS1 CAMK4 POLR2D
PAX5 CACNA1A OLR1 NFIC HMGA2 RAB11FIP4 FEM1C ABCA1 MELTF PPL YOD1 TINAGL1 CUX2 MKNK2 ZNF264 MAFB NOL6 HES2 CHEK2 BEND4 SAMD9L HYAL1 LGALS12 JARID2 NMNAT2
LIN28A CADPS2 LCOR SESN3 MYC ROBO2 C3 GATA6 BMP2 EPHA4 VANGL1 KIF1B GPAT3 SMG1 TNS3 BCL11B KCNQ5 GLI2 SLCO4C1 RGS16 EFNB2 TNS4 MAP3K9 KLF10 ABLIM3
ZNF772 CD44 PLXND1 DPYSL2 PDPK1 SERPINB8 SACK1D CXXC1 KLK10 CXCL8 LRIG1 FMO4 PLXDC2 PPP1R16B DDIT4 TRPM2 IGF1 LPP ZBTB20 PRKCB SOX9 TNFRSF10B GDF15 RIPOR2 PKN1
UNC13A IGF2BP1 UGT2B4 KIAA1549L ZNF440 EFNA2 HHAT ID1 IL6 LGALS13 CDON ADAMTS1 NEURL1 SLC43A2 CAMK2N1 B4GALNT3 FKBP14 NRIP3 PTCHD1 ICOSLG GRHL1 SMIM29 SPRY4 ZNF426 RMI2
ARL4C NAV1 PRKCSH MEX3A HSPA4L PTPRH DMD PMEL APOL6 STXBP5L COLEC12 PAEP SLC22A5 ZNF200 H2BC5 CBX4 ASPM XK MYB NR2E1 ERN1 FBXL20 ADARB2 SAMD9 DHX8
CCND1 ID4 CEMIP2 ZNF844 SYNE3 G0S2 KMT2C IPCEF1 CSTB BTG1 CCNF PLIN5 HBEGF ZNF557 COL4A4 CXCR4 ADAMTS17 MDM2 MSX2 KHSRP ZFPM2 DUSP12 PANK1 ZNF57 MMP1
SLITRK5 DNAJB4 PRDM16 TNC HEYL PEG10 CCL2 RACGAP1 ANGPTL4 SGO1 SETBP1 CDH19 CSRNP3 PSMA7 MOCOS PDE6B CPAMD8 SLITRK4 PLD6 NRXN3 ABCB1 IER3 AKR1C3 MAP7 ZNF208
ZNF492 RGS2 CXCL2 KLF2 CHST3 PCDH17 KCNMA1 TNFRSF10D BTG2 IGFBP2 KCNB1 THBS1 BUB1 EFNA1 SIPA1L2 MMP10 DIRAS1 TRIM58 GNPDA1 F2R DHRS2 BACE2 SCUBE3 DUSP5 ARHGAP42
KCNN3 TNFRSF11A NR4A2 LRP4 FREM2 MYO18B HS3ST1 BIRC3 CYP1A1 CDK5R1 RRM2 GCNT2 EDN1 IL6ST GPC6 BDH1 ADAMTS5 UHRF1 CYP4F11 KLF12 PMEPA1 TGFB2 PTGS1 PCSK9 AKR1B10
NAV2 SLC6A2 PYGO1 LAMA4 TET1 CPEB4 P2RX5 IKZF3 PCDH9 DOCK9 P3H2 EPAS1 CCR6 SMAD7 KIF14 CCL20 TTN ITGB6 SYCP2 NBEA PDLIM5

Transcription factor: ZNF556 (zinc finger protein 556)
